negative regulation of cellular response to oxidative stress (GO:1900408)
Mus musculus, miEAA, GO Annotations indirect mature

microRNAs (63):
mmu-miR-3470b mmu-miR-9-5p mmu-miR-466d-3p mmu-miR-5125 mmu-miR-378a-3p mmu-miR-466e-5p mmu-miR-3097-3p mmu-miR-344b-3p mmu-miR-466a-5p mmu-miR-706 mmu-miR-717 mmu-miR-758-3p mmu-miR-669f-3p mmu-miR-669h-3p mmu-miR-431-5p mmu-miR-467g mmu-miR-378b mmu-miR-465b-5p mmu-miR-466n-3p mmu-miR-297c-5p mmu-miR-669b-5p mmu-miR-34b-5p mmu-miR-1198-5p mmu-miR-3473c mmu-miR-10b-5p
mmu-miR-1187 mmu-miR-1971 mmu-miR-3473d mmu-miR-329-3p mmu-miR-148a-3p mmu-miR-1981-5p mmu-miR-467f mmu-miR-665-3p mmu-miR-1960 mmu-let-7b-5p mmu-miR-3077-3p mmu-miR-669k-3p mmu-miR-3110-5p mmu-miR-297a-5p mmu-miR-511-3p mmu-miR-490-3p mmu-miR-136-5p mmu-miR-5101 mmu-miR-466p-5p mmu-miR-669m-3p mmu-miR-465a-5p mmu-miR-148b-3p mmu-miR-674-5p mmu-miR-1199-5p mmu-miR-466f-3p
mmu-miR-3072-3p mmu-miR-152-3p mmu-miR-465c-5p mmu-miR-10a-5p mmu-miR-669e-5p mmu-miR-362-3p mmu-miR-466e-3p mmu-miR-297b-5p mmu-miR-466a-3p mmu-miR-694 mmu-miR-181a-5p mmu-miR-343 mmu-miR-297b-3p
